DNA repair
Escherichia coli K-12, Gene Ontology annotations

The process of restoring DNA after damage. Genomes are subject to damage by chemical and physical agents in the environment (e.g. UV and ionizing radiations, chemical mutagens, fungal and bacterial toxins, etc.) and by free radicals or alkylating agents endogenously generated in metabolism. DNA is also damaged because of errors during its replication. A variety of different DNA repair pathways have been reported that include direct reversal, base excision repair, nucleotide excision repair, photoreactivation, bypass, double-strand break repair pathway, and mismatch repair pathway.

Identifier: GO:0006281
Parent terms: is a DNA metabolic process; is a DNA damage response
Child terms with annotated genes: recombinational repair (18); DNA synthesis involved in DNA repair (5); base-excision repair (11); nucleotide-excision repair (7); pyrimidine dimer repair (1); mismatch repair (12); double-strand break repair (15); DNA alkylation repair (5); interstrand cross-link repair (3); DNA replication proofreading (4); guanine deglycation (2); protein-DNA covalent cross-linking repair (1)
Aspect: biological process
Evidence codes: EXP inferred from experiment; IBA biological aspect of ancestor; IC inferred by curator; IDA direct assay; IEA electronic annotation; IEP expression pattern; IGI genetic interaction; IMP mutant phenotype; NAS non-traceable author statement

Genes annotated directly (29):
- alkA (DNA-3-methyladenine glycosylase 2): acts upstream of or within, IDA PMID:7982966 | involved in, IEA
- alkB (DNA oxidative demethylase): involved in, IMP PMID:10950872
- dinG (ATP-dependent DNA helicase DinG): acts upstream of or within, EXP PMID:24738733 | involved in, IBA
- gph (phosphoglycolate phosphatase): acts upstream of or within, IMP PMID:13129953 | involved in, IBA
- hchA (protein/nucleic acid deglycase 1): acts upstream of or within, IMP PMID:28596309 | involved in, IEA
- hupA (DNA-binding protein HU-alpha): involved in, NAS PMID:31830036
- hupB (DNA-binding protein HU-beta): involved in, NAS PMID:31830036
- mfd (transcription-repair coupling factor): acts upstream of or within, IMP PMID:1763073 | involved in, IEA
- mutT (8-oxo-dGTP diphosphatase): acts upstream of or within, EXP PMID:7739614 | involved in, IC PMID:10373420; IEA; IBA
- nfi (endonuclease V): acts upstream of or within, IDA PMID:8206931; IMP PMID:9422591 | involved in, IEA
- nfo (endonuclease IV): involved in, IMP PMID:2430946; IEA
- nudG (5-hydroxy-CTP diphosphatase): involved in, IEA; IBA
- polA (DNA polymerase I): acts upstream of or within, IMP PMID:169227 | involved in, IEA
- radA (DNA recombination protein): acts upstream of or within, IMP PMID:12446634; IMP PMID:3526390 | involved in, IEA
- recG (ATP-dependent DNA helicase RecG): involved in, IEA; IBA
- recJ (ssDNA-specific exonuclease RecJ): acts upstream of or within, IMP PMID:3286613 | involved in, IEA
- recQ (ATP-dependent DNA helicase RecQ): acts upstream of or within, IGI with recB, recC, sbcB, sbcC PMID:7868608 | involved in, IEA; IBA
- rtcB (RNA-splicing ligase): involved in, IDA PMID:24218597; IBA
- sbcC (ATP-dependent structure-specific DNA nuclease - SbcC subunit): acts upstream of or within, IDA PMID:18342610 | involved in, NAS PMID:11532150; IBA
- sbcD (ATP-dependent structure-specific DNA nuclease - SbcD subunit): acts upstream of or within, IDA PMID:18342610 | involved in, NAS PMID:11532150; IBA
- sulA (cell division inhibitor SulA): involved in, IBA
- topB (DNA topoisomerase III): involved in, IBA
- umuD (DNA polymerase V protein UmuD): involved in, IMP PMID:10648540
- uvrA (UvrABC excision nuclease subunit A): acts upstream of or within, IMP PMID:2690930 | involved in, IEA
- ybaZ (DNA base-flipping protein): acts upstream of or within, EXP PMID:19269902 | involved in, IEA; IBA
- yebG (DNA damage-inducible protein YebG): acts upstream of or within, IEP PMID:16199573
- yhbO (protein/nucleic acid deglycase 2): acts upstream of or within, IMP PMID:28596309
- yoaA (ATP-dependent DNA helicase YoaA): involved in, IMP PMID:26544712; IDA PMID:36509145; IBA
- yrfG (purine nucleotidase): involved in, IBA

Genes annotated directly: involved in, IEA (31):
ada dinB lexA ligA ligB mutM mutY nei nth ogt recA recB recF recN recO recR rusA ruvA ruvB ruvC sbcB sgbU ssb tag umuC
ung uup uvrB uvrC xthA ybaV

Complexes and other annotated entities (3):
- HU complex, variant hupAB: involved in, NAS PMID:31830036
- HU complex, variant hupA: involved in, NAS PMID:31830036
- sbcCD DNA exo/endonuclease complex: involved in, NAS PMID:11532150

Further genes annotated to more specific terms (30):
- helD (DNA helicase IV)
- dnaQ (DNA polymerase III subunit epsilon)
- lhr (ATP-dependent helicase Lhr)
- phr (deoxyribodipyrimidine photolyase)
- cho (excinuclease Cho)
- exoX (exonuclease X)
- mug (stationary phase mismatch/uracil DNA glycosylase)
- xseA (exodeoxyribonuclease VII subunit XseA)
- xseB (exodeoxyribonuclease VII subunit XseB)
- polB (DNA polymerase II)
- ycaQ (interstrand DNA crosslink repair glycosylase)
- rnhB (RNase HII)
- mutS (DNA mismatch repair protein MutS)
- uvrD (DNA helicase II)
- uspB (universal stress protein B)
- recD (exodeoxyribonuclease V subunit RecD)
- vsr (DNA mismatch endonuclease Vsr)
- radD (DNA repair helicase RadD)
- priA (primosomal protein N')
- dksA (RNA polymerase-binding transcription factor DksA)
- recC (exodeoxyribonuclease V subunit RecC)
- yedK (genome maintenance protein)
- rarA (replication-associated recombination protein A)
- rnt (ribonuclease T)
- rep (ATP-dependent DNA helicase Rep)
- dam (DNA adenine methyltransferase)
- mutH (DNA mismatch repair protein MutH)
- mutL (DNA mismatch repair protein MutL)
- yegP (DUF1508 domain-containing protein YegP)
- ybjD (DUF2813 domain-containing protein YbjD)
